Curated Gene Ontology annotations of one organism
Evidence codes: ISS sequence or structural similarity

signal peptidase activity (molecular function, GO:0009003)
- SEC11 (Signal peptidase complex catalytic subunit SEC11): enables, ISS

endoplasmic reticulum membrane (cellular component, GO:0005789)
- SEC11: located in, ISS

Organism: Grosmannia clavigera kw1407
